Organism: Homo sapiens
Source: Enrichr library Rummagene kinases
Set type: gene sets mined from supplementary tables of open-access papers
Resource: https://rummagene.com/

Genes (216):
ABCA4 ABCA7 ACACB ACSS2 ADARB1 ADCY5 ADGRV1 ADSL AFAP1L1 AKAP8 ALG1 ALG1L2 ALMS1 ANK3 ANO2 ANO5 APBA2 ARHGEF17 ARMH4 ATP7B BAZ2B BBS1 BBS2 BSN CACNA2D3
CAPN3 CCNG1 CDHR1 CELF3 CELSR1 CEP135 CERKL CFAP410 CFAP46 CHRNE CIAO1 CIAO3 CLEC18A CLEC18B CLEC18C CLSTN3 CNGA1 CNGB1 CNTN4 CNTN6 COG3 COG5 COL24A1 COL6A3 COQ2
CRB1 CRELD1 CSMD3 CUL9 DCHS1 DDX54 DISP3 DLG5 DLGAP2 DNAH11 DNAH14 DNAH2 DOCK6 DPAGT1 DYSF ELAPOR2 FANCA FAT1 FAT4 GFPT1 GMPPB GPR155 GRM4 GYG1 HEATR1
HECTD4 HELZ2 HERC1 HGSNAT HSPG2 ICAM5 IDH3A IDUA IFT140 IGHMBP2 INTS11 JMJD1C KALRN KAT14 KCNH4 KDM5B KIF1C KIF26A KMT2D LAMA2 LAMA5 LAMC3 LIG1 LONP1 LRFN2
LRP1B LRRK2 LYST MACF1 MAN2C1 MAP1A MAP3K4 MAPK15 MAST2 MCM3AP MED24 MERTK MINK1 MKS1 MOV10L1 MRPL33 MRPS34 MSTO1 MYBPC2 MYCBP2 MYH2 MYMK MYO7B NDUFV1 NEB
NHLRC2 NKX2-3 NPHP3 NPHS1 NPHS2 NR4A1 NTN5 NUP188 OBSCN OTOG PACSIN2 PCARE PDE6A PDE6B PEX5 PHLDB1 PHYH PI4KA PIK3CG PKHD1 PLA2G4E PLA2G6 PLCH2 PLEKHG2 PLXNA4
PMPCB PNKP PNPLA7 PNPT1 POLG POLQ POMK POMT1 PPFIBP2 PPT1 PREX1 PRRC2B PTPRG PYROXD1 RAPH1 RDH12 RGL3 RP1 RPE65 RPGRIP1L RRP36 RYR1 SACS SAMD11 SBDS
SDK1 SFXN5 SGCA SGCG SHQ1 SLC45A1 SLC52A1 SLC52A2 SLCO1A2 SPTBN1 SRRM2 STEAP3 SZT2 TANC1 TBC1D8 TENM2 TENM4 TIAM1 TLN2 TMEM67 TPR TRIM32 TSEN54 TTC28 TTI1
TTN TULP1 UNC13B UNC5D UPF1 USH2A UTRN VARS1 VIRMA VPS13B VPS13D VPS37D WDR19 WDR24 WDR81 ZNHIT3

Gene list: PMC10055215-media-1.xlsx-Table S1 CMG Variants-Gene Name CASK
Study: PMC10055215
